TAL2 (TAL bHLH transcription factor 2)
Homo sapiens, ChEA3 tissue library, retina

Content: genes co-expressed with the factor in samples of this tissue

Co-expressed genes (300):
ZNF138, CTAGE3P, ZSCAN16, SLC10A4, ODR4, ZNF184, GS1-304P7.2, YAE1, ZSCAN12, RP11-611L7.2, WDCP, GPR62, MMD2, ZBED8L, ZNF721, RP11-562I5.1, RP1-97D16.1, EFCAB7, COG3, NSUN7, ZBTB26, AC024937.6, IQCB1, RCOR3, THUMPD2,
RFXAP, OSGEPL1, RP11-174C7.1, DDHD2, CCT6A2P, PCDHA2, PAPOLG, TAF11, TADA1, CD207, GPHRB, PHOSPHO2, RP4-635E18.9, NVL, TMEM260, SHLD3, NDUFAF7, DHX36, SPATA46, NSUN6, NCBP2, STRADB, GS1-304P7.1, AC011290.5, SLC22A23,
FGF17, PUM2, ZNF669, NCKAP5, TMEM132B, PIGF, MACO1, ZNF354A, SMC3, PPP1R21, CDADC1, DEUP1, ZNF879, LYSMD1, ZBTB18, MTF2, MTX3, LEMD1, GLCCI1, RPL12P30, CNKSR1, WDR33, TPR, PCDHA1, SMARCA5,
ZFYVE16, CCDC73, CCDC60, ZFP37, NEUROG1, PGBD1, AC006042.8, PCDHA3, RP11-467H10.1, BCLAF1, ZFP69, RP11-339B21.8, RP11-777F6.3, SECISBP2, RCBTB1, GCFC2, C7orf33, FBXO11, MRPS31P5, KIAA1958, OR9K1P, CRABP2, ZSCAN23, ANKRD49, TIPRL,
RASGEF1B, THAP9, LRRC70, NAA16, MAP4K3, CREB3L4, ZNF454, EIF3EP1, EMSY, RAB39A, PTBP2, METTL14, ZMYM5, ZNF670, RP11-1305N21.3, KLHL23, FAM184A, PLCL2, TET3, CCT6A3P, RP4-777O23.3, RPL5P30, ZNF655, CHD1, RP11-168A11.4,
HSF2, ARL5B, KCNK3, SPAST, PRSS51, PPIEL, GTF2I, PCDHA11, CETN3, MASP2, SEPSECS, ZKSCAN7, RSPO1, FOXG1, MYCL, N4BP2, AC087350.1, ZNF678, PMS1, CNTN1, CLXN, AMER2, ATF7IP, PROKR1, TMEM170B,
SNAPC3, CBR4, TRMT13, EPHA8, ATP8A1, ANKRD18EP, CDH12P2, ZHX1-C8orf76, CIB4, TIAM2, NFYA, STXBP5L, ZNF502, CYP7B1, TATDN3, ZNF140, AASDH, ZNF189, RSL24D1P1, MRPS31, ZNF589, ZNF318, UBXN4, RP11-460N11.2, CRACD,
USP49, ZSCAN26, MED7, CDKN2AIP, ZMYM2, PELI1, RPS4XP16, RBM8A, CCDC82, ZNF438, ZNF197, MRPS31P4, TCF24, ARMC8, C9orf72, PCDHB3, RP11-496H1.1, ELOCP19, SLC6A18, RXRG, ZSCAN21, BEND4, EML4, ZNF488, SLC16A9,
ZSCAN9, CAMSAP2, RP11-848G14.2, GULOP, AKT3, MATR3, RP4-665N4.4, SRSF12, CCNT2, DDX59, PCDHB15, METTL18, AC083862.6, SLC6A15, U2SURP, RP11-174C7.3, RBBP4, FBXO45, RP9, EIF4A2, PSIP1, LCORL, JMY, INHBB, CCDC174,
LONRF1, DHX9, VXN, PPP4R3A, RP11-15J10.1, PRDM1, ZKSCAN8P1, ABCA11P, NT5C3A, TFAMP1, YEATS2, RP11-213G2.3, CXXC4, TAF1A, SF3B1, FASTKD1, DCP1A, CEP85L, RBAK, DCTN4, PPWD1, NSD3, DHX15, QRSL1, AC069282.6,
TTC23L, SP3, LATS1, FAM117B, SRSF10, CIMIP2C, TRMT61B, CCNJ, NUFIP1, FAM217A, GPHRA, RP11-476C8.2, RP11-295P9.13, ING3, TRAPPC11, MLLT10, DCP2, INSM2, KIAA1586, ZNG1B, ZNF10, PANK3, PPP4R3B, MSH2, RP3-382I10.7,
SCRN3, PBRM1, NAA25, ADAM1B, PSPC1, UNC5CL, TAF5, VCPKMT, DCLRE1A, GPR19, DNAJC8P1, SYCP2L, TRIT1, PHB1P4, ROBO2, CCDC112, CREB1, SAP18P2, PDIK1L, RP11-327P2.7, GPR180, CCDC138, E2F6, PCDHA8, ZNF141
